# H3K4me1_G1E-ER4_mm9_1 (part 1 of 3)

Organism: Mus musculus (genes given as human orthologs)
Source: Harmonizome dataset ENCODE Histone Modification Site Profiles
Set type: histone modification site profile
Association: gene-histone modification site profile associations by modification of histone near gene in cell line
Measurement: histone DNA-binding by ChIP-seq

Genes (7809):
ZMYM6, RASGEF1A, GALK2, CATSPERT, CNRIP1, PSKH1, TMEM141, PLA2G5, ZHX3, NREP, MRPL51, HSPA13, SRF, ZNF426, KIF1C, TPK1, CDADC1, TYW1, SCAMP3, RNF168, MARCKS, FKBP10, PPIL2, PCDHGB3, TTLL5,
DDX21, GSTT1, CYB5D2, MAP3K8, CLU, LOC152586, STARD5, DUSP1, ADAMTS17, PIK3C2A, WDTC1, IMPACT, CMTM3, TIAL1, LONP2, ZMYND11, ZMYND12, GPR25, BIRC6, KNOP1, SLK, PPFIBP1, TTI2, GPN2, CCDC80,
CPTP, SNX12, DDX50, ATN1, RNF215, IL22RA1, CD46, HIF1AN, SH3YL1, CFL1, RIGI, HTATSF1, TOP2B, USP33, TMED9, GPR35, CNKSR1, EFCAB10, RARS2, ARHGEF39, LOC730159, IARS1, LRRC20, NBEAL1, GAL3ST4,
EGFL7, CCDC24, DRC2, CD38, PWP2, TTC12, CREBBP, MYRF, IKBKB, CDK19, KRTAP3-2, CD82, LAX1, MFF, AGO1, NELFCD, DDR1, TMEM210, NCCRP1, PSMC5, NLGN3, IFNAR1, AKAP8, BMS1, DUSP2,
TCN2, ZW10, HDHD5, BRCA2, ESAM, DOCK6, DLK2, CENPS, QNG1, PTER, TSSK1B, NR2F1, TOGARAM2, RC3H2, PHB1, TOLLIP, TBC1D8B, VPS28, KLHL28, CATSPER1, TXNDC2, FAM161A, SGO2, CPA5, PPM1M,
ZPBP2, MCOLN1, CYB5R5, ELOVL7, KARS1, WFDC5, MACROH2A1, KCNH6, COG1, TSSK4, TTC19, HDAC8, SACK1D, TSNAX, TEP1, LOC100130301, PTK7, DPF3, IDNK, STMN4, MMD, KTN1, SNRPD1, ATP6V0D1, PAK2,
ZC3H3, COMMD5, F10, ARHGAP15, CABLES2, MIGA2, RIF1, FBXL13, THG1L, EMSY, NPM1, NPM3, STXBP4, JOSD2, NSMCE4A, SDAD1, PSORS1C2, PYGL, CPA2, TRIM33, ZNF638, TARBP2, MUC20, ALOX12B, SPIN4,
TMEM39B, SNRPC, TBL2, PRSS50, CHRM5, DMAC1, RNF138, RAB13, EYA1, CIMIP4, SDHAF1, SCN11A, CCDC32, IFT122, SND1, IRF7, MAP4, ZFAND4, CEACAM3, TRMT112, IFFO1, SFRP4, LILRB3, ABI1, TMC8,
THAP7, PCTP, RRP15, FRZB, DARS2, MYO9A, CLCN1, VPS72, DLGAP5, ZG16, MLXIP, DCUN1D2, ANKRD16, SYP, MSH4, NEIL3, RAD54B, FBXO4, RPL29, WHR1, PKD1, ZC3H12D, METTL3, ITPRIP, GRK5,
ZMAT5, CHMP6, OSBPL9, TMEM54, KIF1B, SSH2, PINLYP, PEX19, YPEL2, FLVCR1, VCP, RNASET2, TMEM128, STRAP, ZNF250, ACAD8, MIR301A, CRIPT, TGFBR3L, COQ10A, GDPD4, MIR449C, CD207, SHPK, ELP4,
SLC9B1, ZHX2, SCARB1, FAM53C, ZNF827, UQCC5, ZNF483, PDS5A, CHRNA9, SOD2, MOBP, SCARNA8, ADCY4, FBRS, AS3MT, MIEF2, UCHL3, CCKAR, CEP164, MACROD1, SYAP1, TOPAZ1, SMS, YWHAZ, SLC39A11,
MIR146B, WWC2, GPX7, UBXN2B, NOL6, SLC4A2, PIRT, TRIM68, NSFL1C, TRDMT1, SLC12A7, APOO, DNAH2, CFAP69, RAD23B, FGD6, NAB2, ZP3, FGD4, COG2, NUP107, ZNF512, LMLN, SLC30A1, FAM193B,
PSRC1, KIF16B, NCKAP1, SLC35G3, C1orf50, PDCD1LG2, H2BC9, DNAJC28, GLOD5, ULK2, SORBS1, SLFN13, MRGPRF, SLC15A4, ZCCHC7, RHD, ZNF799, CTBS, NEIL1, PPP1R7, HIC2, KPNA3, SIGLEC1, NPRL3, AMPD1,
ZMYND19, LRTM2, STX18, TMEM94, PDF, KIF21B, CYTH2, MBTPS2, LAMC2, MIR378B, FAM32A, WFDC12, SNORD11, ZNF526, TRMU, CNOT2, CRHBP, NAP1L1, MRPS30, SPCS3, DNAI1, AIFM2, ATP6V1G1, EEF1AKMT2, PEF1,
HEMK2, CPAP, SPDL1, EIF5A2, HKDC1, GPBAR1, SNORA70, MYL3, ERG28, LRRC57, NDUFAF7, LIM2, MPL, MTTP, CARNMT1, DDX56, LIPT2, ARHGEF33, LRRCC1, DNAJC16, TAF11, WIPI1, SNORA68, SEC62, TASL,
FUBP3, CDC7, DNAL1, HDHD2, GDAP2, VPS36, SNRNP200, ITGB1BP1, PACS2, EHD4, EIF4EBP1, MIR148A, SNAPC4, POLB, REST, DOLPP1, SLC15A2, ELOC, EPC2, ARHGEF1, OFD1, TMPRSS13, ETFA, SEPTIN6, GPATCH4,
CDV3, IDI2, FUNDC2, C18orf54, CDK2, PRKRIP1, RAB10, LYL1, RAMP3, EDEM2, DLG1, METTL13, H2BC6, STRIP1, RDH10, TOP1MT, SLC25A13, SMURF1, SMPD3, CCNC, LARS1, CD274, RPS7, GFOD1, TRMT2B,
PAXIP1, KLHL42, PLAC8L1, LGR4, TMSB10, NDUFB5, ZSCAN2, ABCC6, CGN, IGF2R, NOTUM, KLK13, UBXN8, WNT10B, TENT5B, SCG5, OR9K2, CHADL, ETFB, SDHA, TP53RK, FES, TRABD, UBE2Q1, CXCL16,
NHERF4, TOM1L2, GLMN, SUGT1, MDH1, SGTB, MOCOS, METTL26, TIMM21, COPS4, PSMA2, EEF2, CCDC57, SCYL3, LCTL, ALDH4A1, FCHO2, ARHGEF6, TULP1, USP39, AGA, NPR2, WEE1, SPAST, DNAI7,
PDXK, MAFK, ITPR3, WASL, MORN1, FAM25C, CHD1L, MIEN1, ZWILCH, ZNF706, CHCHD4, TMEM229A, CKS2, SLC7A6, IL36R, KCNK4, EIF3M, ANAPC2, SIGIRR, GEMIN8, TMEM116, AXL, SELENOF, DNTT, HAAO,
HSPA4L, TUBB2B, CHST12, ELN, GSN, MYOM1, KRTAP12-2, CFAP53, LIMS2, MRPL50, COPB1, TMEM120A, TOMM5, RASGEF1C, NME5, PLP1, PGRMC1, ACYP1, HACD1, KREMEN1, SLC25A5, PSMB1, CD22, TNIK, VPS37C,
ADAM1A, LAPTM4A, SNRPA, C11orf68, PRDM9, USP16, OGG1, EDNRA, SNORD55, PAPOLG, SERF1A, KDSR, ABCC9, AP1G1, HMOX2, C9orf78, CARM1, CHMP4B, MTPAP, SHOX2, PPIL6, PFKFB4, THOC2, DIABLO, IKBKE,
DNPH1, TICAM2, KATNIP, CCDC87, MRPL57, APEX1, PPCS, ARL5A, RPUSD1, TRAPPC2, CGA, SYPL1, BOP1, PDGFRB, KIAA0319L, ECHS1, SMARCD1, SCNM1, FBXO48, SLC22A17, SCUBE3, CHUK, CTNNA3, POP4, HCLS1,
ARL1, GCDH, CHLSN, FLOT1, MMRN1, MOB3A, PPWD1, ECRG4, CRX, CASC3, CCDC66, NASP, RAB1A, RFC1, DNAJC24, RAET1E, NDST1, ZSCAN10, ZDHHC11, CDS2, FRRS1, NUCB2, KLF10, CCDC81, ITPRIPL1,
MIR484, KRAS, CYLD, ASPG, GNL1, ZNF519, CA14, RBM4B, HIVEP3, LRRC59, TNRC6C, C3, KPTN, ILF3, PPP1R18, MYO5A, BBOF1, NKTR, CHMP2B, TBL1XR1, CSAD, HSPB7, MCCC1, ZMIZ2, SELENOW,
FAXC, NEDD9, FAAP20, TXLNA, FN3K, BOD1, PPA1, CCAR2, DCPS, SNORA41, RPP25, RILP, NOS1AP, ATL3, PRSS8, RGS20, SH3RF2, OR4D2, KDELR3, NUP93, GPC4, DRAP1, NAT10, C1RL, SULT2B1,
CLCN7, DAND5, PALB2, GTPBP8, MADD, PTPN4, DEPTOR, SHISA5, C17orf107, INCENP, LRPPRC, DDX46, ARHGAP4, PAFAH1B1, KIF14, NDUFV3, ABHD3, CCDC102A, FIRRM, CLCC1, BLOC1S6, AKTIP, TPBGL, MCRS1, RRP1,
ASNS, ID3, ALOX12, TLR9, IKZF2, TMEM18, SLC29A2, RBL1, DCUN1D4, KHSRP, VPS13C, CLTA, PTCH1, RAD21, MEX3D, TIPIN, RPP30, SLC33A1, MIR345, NXPH3, ST6GALNAC1, TMEM86A, GPR157, ADGRE1, C1orf53,
RPL36AL, LYPD1, PDE4A, LNX1, PTH2, LRTOMT, MYO1G, OPRD1, GLE1, TFRC, MUS81, SLC25A26, R3HCC1, PTPN9, C6orf47, BHLHA15, EIF2S2, ZNF14, ZDHHC24, SNORD7, KRTAP4-7, ALG2, TTLL4, RAVER1, CDK5RAP1,
CATSPER2, NANS, HMGN2, MED30, ITK, TBCK, NDUFA3, MIR138-2, ICAM2, RNF144B, RTCB, DNAI4, ZNF239, GEM, RXYLT1, PPFIA4, OR51D1, PIK3R3, SHMT1, HRH4, SHPRH, MKNK1, SLFN12L, KCNH4, TRIM58,
MMAB, SHANK3, CHAC1, PDE4C, IFT81, NDUFA13, USP27X, PYGB, SPMIP9, MIR24-2, LYRM7, NONO, ARL4A, ANKS1B, DENR, RAB2B, ST18, CXCL17, C9orf50, YTHDF1, BTBD18, WDR3, TPX2, KIF5A, SLC6A3,
TMEM167B, ERCC6L2, TANK, SCYL2, ACTR10, EMC4, TMEM260, PGM1, ARF4, CATSPERZ, SCAMP5, SYT14, VAMP1, ZBTB34, C1orf56, WDR33, PSMD9, INSIG2, PFDN6, PRR14L, PLAU, PRG3, PCDHGC4, FXYD4, ZCCHC3,
GNE, MAPDA, TRIM69, MTMR11, ACAD11, FABP7, KCNRG, POLQ, H2AC1, COMP, MYOZ1, H4C11, SAMM50, HADHA, RSPH9, CHRAC1, TMEM242, SIN3B, EFHC1, RUSF1, ZNF565, SLC25A23, OCEL1, NAA80, SDHC,
KLHL7, MFSD1, GNG3, GEMIN2, EPCIP, SOST, PCDHB17P, AGRP, E2F2, AQP2, ALAS1, ENTPD5, FCGR2B, RALGPS1, MRPS2, OSR2, TGS1, HOXC12, TIMP4, PCMTD1, IHO1, TREM2, RSL24D1, FGF11, KCTD7,
VWA8, CX3CR1, DEPDC1B, NEMP1, TLCD3A, SPTLC1, MICALL1, PARM1, MAP7D1, PLIN3, TMEM63C, SNORD57, C16orf90, STAT5A, LIAS, HLA-A, MTG2, IER3, GRK4, DAPK3, SCTR, ARID1B, OAZ3, CDC40, PTGR3,
SOFU1, PISD, MAPK8, RFPL4A, NHLH1, GCC1, CD8B, ACVR2B, CKLF, TTLL6, SPON2, PIN4, ZNF248, PANK1, XKR5, RRP1B, FAM204A, H4C8, PDCD2, ZNRF1, GSR, STAB2, TIMM17A, WRN, NEK5,
SNORA47, FEZ2, IL3RA, NSMCE2, CNTFR, TSPYL2, HSBP1, LRRC52, BBLN, FAM219A, BTBD1, NUBP1, RTN3, CYFIP2, MIRLET7D, S100A14, ZNF639, NKAPD1, FAM89A, SLC25A43, CDC37L1, MYH11, AXIN1, CDH15, CASP6,
TFDP2, USP53, MVK, ADCK2, LRRC26, CNOT10, CLRN2, HSPB2, RNMT, PEPD, LIG4, TMEM87B, TBC1D20, FAM168B, MTX1, ACSL3, SAXO4, CAMK1, GMEB1, EFEMP1, CTSK, HMGA1, FGF1, LRP10, TICRR,
L1CAM, TMEM237, KLF8, COPG2, CIZ1, LRRIQ3, PLA2G1B, ZNF397, HIRA, GPR87, PROSER2, CALML4, ADAM3A, GFRA3, CTPS1, DNA2, ABCG4, LRGUK, DCP1A, FZD4, MYRFL, OR10Z1, CD7, GSTA4, TUBGCP4,
MST1R, ZBTB41, TMEM106A, FANK1, SWT1, GDF3, NUMBL, PPIP5K1, SELENOI, USO1, FETUB, SINHCAF, AHCYL1, STKLD1, ZNF24, ARHGAP27, ELP1, ITFG2, DDIT4, GPR55, RNF126, TOR2A, TMEM145, FAM163A, RESP18,
COA7, NSUN6, TMEM125, AP5Z1, TRMT1, SLC27A3, HDGFL2, MIR194-2, SKIC8, PIK3CA, IPO8, TUBA1A, ANGEL1, EAF2, ECSCR, PRDM11, PHPT1, YEATS4, RECQL5, MRPL39, FAM216A, CHD9, KBTBD2, ASIP, KCNU1,
PAX6, EMD, KCNG2, GPNMB, UHRF2, WDR59, SNRPF, ALDH1A1, MRPL45, TM7SF2, DOK2, KAT6A, OR10H5, TOR1B, UGT1A6, RPS15, EPS15, NDUFS5, LRRC75B, ATG5, CKAP2L, KNSTRN, SART3, BAG1, GRM4,
HBB, TMEM88, CBLB, HSD17B6, CRPPA, TXN2, VSTM5, BSDC1, CFAP77, FIBP, TAF1, ING3, FBXW5, DBN1, POGLUT3, COX18, TRRAP, MOGAT2, LIMD1, CD160, SUSD2, NLRP10, MIR27A, SPEM2, PIM2,
MIR762, SLC35D4, UBIAD1, LIMK2, TMEM229B, SLC11A1, IQGAP2, ZNF8, EEF1AKMT1, VIRMA, ALMS1, SMARCA4, ESD, ZC3H7A, SERPING1, LLPH, CYCS, SIPA1L3, JMJD1C, TRIM14, ARMH1, RGS3, CGGBP1, HAVCR2, CUL7,
SETMAR, RBM28, ERCC4, FKBP5, SNORA5C, SEPTIN14, CAND2, GINM1, SMPD1, P4HTM, KCNN3, CDC27, ACACB, MS4A10, ZNRF2, EDDM3B, GPR82, NACA, SEMA3C, DNAJC27, NABP2, TMED4, CCZ1, PHKB, TIMM8A,
TMEM150A, MIRLET7B, NEK3, AMT, PLEC, COL9A3, TRAPPC14, G3BP2, VPS26C, TINAGL1, NFRKB, AHSA2P, MCM5, MIR711, ZNF512B, PTPRN, TAOK1, CRBN, MEIS3, RAB12, MLANA, FKBP7, CASP9, RNF169, GPAT2,
MORC4, ILDR2, ACAP3, ZNF521, RRM2B, MIOX, PRDM1, DNM1, HSF5, H2AC12, ALDH8A1, SLC25A12, FAAH, SOCS7, GJD3, UBE3D, EXOC3L1, AZIN2, TOE1, CHST14, NES, PPA2, CCDC77, HGFAC, BORCS8,
ALG12, CDK9, CCDC138, ZNF786, IFT52, GPR162, GSPT1, ASPSCR1, NUDT6, PNPLA7, CABP1, DCAF8, NKIRAS2, DNM2, CDHR5, C5orf63, TRMT1L, SLC39A2, RNF13, DDX52, SLC24A1, UQCC2, FBXL19, TRMO, CARF,
PEX14, IMPA1, HS2ST1, RPS3, TAF5, MBOAT4, LNPEP, DRD4, SIPA1, CAPN11, HBG2, RABL6, APBA1, RNASEK, STAT2, TTC1, POFUT3, IWS1, VAMP2, FKBP3, THY1, EML5, IFT70A, GCK, DDA1,
OSGEPL1, BRIP1, PCP2, RPP40, IL5RA, MRPL11, SPAG1, TXNDC15, SFXN3, ZNF436, GLYCTK, SEC22A, MORN4, PSMD14, ERAS, PDE6H, SLC51B, GTPBP6, SSX2IP, LEO1, CDKL3, COPRS, ANKRD45, HSD17B11, KIAA0319,
SPICE1, HPS3, ZPBP, TPGS2, RPS3A, MED31, IVD, PRXL2C, MIR335, SMIM7, MRPL46, PDZK1, AMN1, SNTB2, RGS13, ERMP1, CYBA, MOAP1, CHEK2, DHX58, GPR107, UBE2G1, EEF1AKMT3, DIP2C, ERCC2,
RAD54L2, RNPEP, KCTD2, PDCD4, LIPA, RCOR3, TTC21A, C1QTNF4, AKAP11, RCN1, KIFC1, CTSO, LY6G5B, PNP, SNN, CCL27, CCNG1, PUM3, RXFP3, HPD, CHCT1, DGCR6, APPBP2, CSRP3, SNORD17,
RBP7, ALKBH8, HARS2, MVB12A, PTGES3, TROAP, IREB2, PLP2, REXO4, RNF185, USP19, GMIP, SKIDA1, CHD1, MUL1, TMEM266, YPEL5, RWDD4, CLPP, COPS3, TGM5, RIMOC1, RPL8, IL2RB, ZNF235,
HAUS3, ATOSA, HYPK, QRSL1, INSL5, HELT, WDR70, HEBP1, CIMAP1D, CENPL, ADAMTS13, PKP2, COL4A3, RMP64, TBC1D12, VEZF1, SBSN, MIR96, TPSAB1, PI4K2B, CAPN1, DNMT3L, PHF21A, SH2B1, HHIP,
CENATAC, PIGX, PRSS35, SCARNA6, KATNB1, TXLNG, FREM3, SCPEP1, YARS2, CHRNB2, BCL9, TXNL1, AMN, SMC2, GATB, AOX1, RASA1, MORF4L2, NDUFA10, ARMH3, QKI, ZNF18, ATP11C, SEM1, FMO5,
TNNT2, COQ9, DEPDC7, TF, RPS27A, ZNF398, MRPS26, DOK4, SESN3, TPR, ELOVL3, ZNF385A, LDHC, DNAJA1, HYOU1, MRO, APBB1, EVPL, SLC26A2, MIR491, COPZ2, RAB1B, DUSP19, EIF4G3, ISOC1,
SMCHD1, DUSP15, MED13, NKIRAS1, TUBB2A, ABL2, TYMP, DEMA1, SLC30A2, TTC23, DUSP7, TRIM59, GMPS, KLHL5, DYNLT2B, FABP1, IFT38, ACOT13, PLPP1, SNORD70, ZBED5, XK, CCNB2, MYL7, MRPL2,
CCNA2, CYB5R4, FAM3C, NME6, KANSL2, PIBF1, LZTS3, HOXB13, TEKT2, APOOL, ARG1, ABCC12, ATP7A, DHX37, DUSP3, CAD, ST6GAL1, GLTPD2, UBALD1, ELMOD3, MEAK7, MIR1306, LYRM2, ZC3H12A, MYH3,
MIR200A, MED21, HIPK4, ASB16, TSLIG3B, FBXW8, MRPL36, CFAP298, NCAPG, MIR3960, FBXW9, PIP4P2, CENPU, NEXN, ANO7, SCD5, DLAT, SAMD9L, ZNF773, NR2F6, HOXC11, ANKRD13D, SLC35G1, C1QTNF2, DNAH17,
EIF3E, KLHL30, ATF1, CCDC157, HORMAD2, GADD45GIP1, ZSWIM1, RNF25, B3GAT2, NLN, CTCF, CIAO1, SPTA1, MYO19, UBE2L6, EPM2A, TIFA, GTF3C3, IDH3B, KAT2B, FASTKD1, PDE7A, CYP4F22, KPNA6, PIERCE1,
ASH1L, RAD9B, PRMT2, STK4, SNORD104, CHTF18, OSCAR, ZSWIM2, CCSER2, CCDC61, ETV5, CIROZ, VWA3A, SYF2, ATAD1, ZNF629, AMDHD1, CIRBP, PCID2, HID1, H2BC17, IFT88, PPP2R1A, NOL10, SDF2L1,
HOMER1, AIRN, C19orf44, RGN, SPEG, CBL, VBP1, GPATCH1, ENTPD1, HAUS7, F2RL2, VRTN, ZDHHC9, LMBRD1, MIR875, MCM10, GTF3C6, HOATZ, SH3KBP1, THNSL1, SNORD23, UBE2K, KIF17, ANKRD24, PNLDC1,
MIR215, SPECC1, SERINC4, C19orf67, RLF, TSPAN15, YLPM1, RFX7, UPP1, TXNDC12, MTBP, WDR64, RHOBTB3, LTC4S, SNORD61, EXPH5, DFFA, ANKRD26, ACSBG2, MIR16-2, DCK, PHYHIP, ZHX1, CLNS1A, MRTFA,
ZNF346, PSMC3IP, GOSR2, PAXBP1, KISS1R, RNF151, NT5E, PGRMC2, BRK1, SAMHD1, NYNRIN, LGALS7, ESCO2, XRRA1, RDH14, SUFU, NIT2, HOXD1, TEX9, CEP95, PRRT1, NUP37, ZNHIT1, RBP1, PELO,
AP2M1, SNORA61, KLHL36, RNF40, ERI3, DNAJC15, EXOC2, RPS2, INTU, PSMA1, PLAC1, COMMD8, EIF3K, LAG3, TBC1D31, RAB26, SPTBN1, FDPS, CTNNAL1, STIP1, PRRT2, SLC29A3, C6orf141, NEMP2, CCL5,
CELF6, LCOR, SNAPC5, LPIN2, PPME1, SEMA4G, CA9, NAIP, RPS27L, FOSL1, ATCAY, PSD3, FAM43A, ZFYVE19, KLHDC8A, NGFR, ZNF705A, STARD6, CNTN2, A4GNT, SLC38A3, GIT2, TSPAN33, BBS7, RALGDS,
YES1, PEX10, FCGBP, PSMB6, KCNC3, LAMC3, MMP27, MYO18A, ZFR2, RNF19A, CDK15, GPAT4, NAT2, HCCS, NQO2, CHCHD6, PRPH, ATG9B, YAE1, DOCK4, ZNF672, TAF3, TERF2IP, ARHGAP12, RB1,
PGM3, RHBG, CHPF2, CASR, PWP1, PUS7, GSG1, CELA3B, RPS6KB1, IFT70B, SAXO6, RIPOR3, USP48, SENP5, DNAJC21, INPP5J, PKD1L3, ARMC10, ZNF689, PACRG, PIK3R4, CYBC1, CDC5L, ZNF717, OR2AT4,
DHRS7B, WNT10A, MIR92A1, SNORA75, DMAC2L, MRPL47, MALT1, LARGE2, HINT3, PARL, SMARCA2, EXO5, ADCK1, BID, PGD, FANCD2, HOXD12, ANAPC4, MED18, LAGE3, IL17RA, TSPYL1, RAB3D, ZSCAN25, IGF2BP1,
MTA1, VAMP8, NDUFAF2, ASPHD1, TCF25, ADGRG5, RECQL4, MAB21L4, NRN1L, CEP170, SVOP, CCDC70, SOCS5, CCDC117, NR4A3, MIR145, HEATR3, FBRSL1, PTH, H19, PRMT6, FBXO9, H2AC25, C2orf69, SIRT6,
LCORL, PYROXD1, SF3A1, PRKCI, SNRPB, MRPS21, CLDN25, CHMP4C, ASB4, SPNS3, ARSA, PPEF2, GP5, PES1, STK10, MTERF1, H4C12, MYOG, CD248, CHURC1, APTX, SLC6A8, NT5C, SERINC3, NDUFAF6,
VDAC2, SRFBP1, EPS8L1, EEF1E1, MAMDC4, RBMX, TMEM185A, SRRM2, DHX33, SMCO1, ATP10D, GPR75, AMMECR1L, WDR41, SCCPDH, SYNE1, GORASP1, BTNL9, IL15, DTYMK, CST6, SYNRG, ECSIT, TMED8, MSN,
NUDT17, LAMTOR1, HEY2, ZDHHC4, TSPAN32, RBM22, JAKMIP1, GNAT1, PPCDC, PLA2G4B, CFL2, DVL2, MRPS24, EMC2, TARDBP, SCRIB, HOTAIR, SCP2, SPG11, ABCF3, RCL1, CCDC150, NTAQ1, MRGPRG, TSEN15,
PEX11A, ATP5PB, TBXAS1, TRIM45, TCTN1, ENKUR, SNX11, DYNLT3, TIMM10, CRLF2, PCDH7, GLTP, GSTP1, ZRSR2, ATP5MG, CPSF6, FBXO22, C2CD3, UPK2, EDF1, SMYD1, SARAF, MEF2B, SNORA52, KIFC2,
PLK4, ZFYVE16, LRRTM2, OR10K2, IFNL2, CHCHD1, DUS4L, LMF2, EEFSEC, TTBK2, ABCF1, SMAD3, ZNF784, IL10RB, C1orf146, GTF2B, RTKN, CWF19L2, PLA2R1, USP30, TIMM22, SUCLA2, AK7, CCDC17, RASSF5,
GPSM2, SLC25A31, ATP5MC1, CETN3, TUBG2, FBXO6, SLMAP, DRC5, GPR61, NRROS, MED14, UBE2J1, PLEKHM1, LDLRAD4, SLC27A1, RMND1, TYROBP, CCDC107, GARIN3, ELK3, LRRC43, SPATA32, H1-6, TMEM87A, PGP,
FITM2, TMEM158, ZNF579, OOSP1, RHOT1, S100A2, AKR7A2, DPEP2, YAP1, ELK1, NR2E3, HES6, FAM156A, UGP2, SERPINC1, RIPPLY3, HYCC1, RPE, PAQR7, TERF1, MRPL22, MIR149, CAPRIN1, CDK5, PPP3R2,
EPB41L1, KAT14, RAB4A, TENT4B, ESYT2, C8orf76, OR6B2, TMEM33, UHMK1, GALNS, AGPS, SNCA, SLC6A12, CDC42BPA, TMEM221, CD3G, ATL1, DPY19L1, NLRC3, PLET1, TIMP3, PAX3, CD3E, NDUFS6, PPP1R2,
PLPP6, BACE1, TRMT13, ARID3C, UBE2V2, BICD1, ETFDH, CCR4, GPX5, DOCK9, PEX3, PEX11G, TXNRD1, C6orf120, TENT4A, GABRR3, SCOC, MRTFB, ACSS1, UNC119, NDUFA12, TMEM106B, NMD3, RTRAF, RAB11FIP5,
POLR1E, TSR3, CPZ, CYP51A1, PLIN2, LRRC15, KLHDC4, ITGAV, CDC42SE2, ZFP36L2, CREB3L4, HAL, HSPA14, ALPK1, TBC1D19, CLBA1, GOLGB1, ATP6V1H, ADGRF3, PSIP1, ELOVL6, MFAP4, IL2, EXTL1, CREG2,
KRTAP10-7, VPS9D1, DNAAF9, CCNO, ENTPD8, AIRE, NRBP2, MARVELD3, GNG5, HEATR5B, HAX1, AKT2, CCN2, ITM2A, YWHAE, NIPAL3, POC1B, GLCE, NCOA6, SERP2, NIPSNAP3B, CLDN14, MORC2, PRKN, GPR132,
FCGR1A, FUT8, NT5M, SELENOV, VARS2, ZNF676, TCF19, E2F7, AIF1L, ADORA3, MRPL15, H6PD, ARRDC5, SNED1, FAM171A2, SPRTN, CPA3, ADAM2, TMC6, LEMD3, IFT25, KLHDC1, GNG13, SNORD42B, LTN1,
SLC5A3, SUGP2, LACTB2, SPATA24, SV2A, C1orf159, THEMIS, BCLAF3, GARIN5B, FAN1, MEIOB, PCSK1N, RDH5, MPP3, ADAM9, AMZ1, TDRD12, GPATCH8, PLEKHF1, RNFT1, CCDC22, RILPL2, ZNF598, CWC25, APEX2,
GHDC, RGS12, IFNGR1, GEMIN4, IL1A, SUMF1, PPM1K, TNRC6A, CUTC, MLLT6, ADAMTS4, DEAF1, RPL10, C2orf72, LTV1, KRTAP4-1, NME3, GTF2F2, UPK1B, ZNF780A, TNFRSF12A, CCND2, GNAS-AS1, ABHD10, AQP6,
GPER1, RINT1, DGKQ, ABCD4, ATP4B, LAMP1, RTN4, RAB28, DRC12, PARP3, DLD, CNNM1, SYNE3, ARL13B, HEG1, KCNQ1, HOGA1, KIAA1549, RAP2C, TUBA1C, CORO7, RPL35A, TNFSF10, THAP3, FBH1,
CRB3, UVSSA, MED13L, C4A, BTC, EXOC3, SELENOT, KCNC1, FNBP4, URAD, MEI4, FABP4, PARPBP, ST3GAL1, ERP27, TCEA1, TTC7B, LHFPL5, NOA1, OR51B6, GDF9, C19orf47, GP6, GANC, CELA2A,
ODF2L, ACOT7, TRIOBP, TNKS2, TFCP2L1, SQLE, BNIP1, TRIB1, MRI1, ZNF184, COPS8, SUMO2, TRIP10, ATG16L2, IL2RG, C11orf16, PILRA, WDR45, C4orf46, TBCD, FOXRED2, LHX9, SLC39A6, SNTB1, CMTR2,
FXYD3, PFKL, NDUFB11, CD300LF, RFTN2, TOPORS, SPMAP2, NUDT8, RXRB, PRPF40B, PPP4R2, TREML2, BNIP2, GPR68, SPACA6, TNFSF13, MRPS5, TRA2B, LMAN1, DENND4C, SNAPC3, CD200R1L, PTBP3, FXYD1, MRPL33,
HDC, MLST8, FAM171B, DNASE1L1, PRPS2, FHDC1, ATP6V1A, SIL1, SYT13, VPS41, CPT2, MFRP, GPR52, CD6, MPC1, H3-5, PRRG4, BRWD1, PGF, UTP15, PLCB2, UQCR10, H3C2, SIAE, NIN,
SEMA6B, GGNBP1, TPM3, TMEM151A, WNT8A, PHF24, CD302, CDK5RAP2, CCDC71L, NRBF2, CCNDBP1, NSMCE3, LRRC73, OSGIN1, RTF2, POLG, KLHL25, EXOC4, SLC25A30, TMEM35A, GCNT1, LRRC10, NF1, HNRNPH1, RASGRP4,
MYO6, NELFE, NCOA7, NAXD, ACTR6, CEP72, SFR1, PANK4, TFEB, SNX22, C2orf81, CIDEC, TRIM35, ZNF253, RSRC1, STK33, CALR3, HNRNPLL, PVR, CNOT1, SDC4, YBX1, TACC2, GNG2, DNAL4,
PITRM1, H2BC7, MYCBP, SWSAP1, UBL3, CHP1, SCRT2, SCD, PET117, DRC9, ETFBKMT, SNAPC2, NIBAN2, GGPS1, ZNF282, GPR153, MAPKAP1, SWAP70, CUL3, RPS6KC1, H2AZ2, TMEM100, SEL1L, CCR3, SNX4,
SKIC3, SLC35D1, ZAR1L, TBC1D13, GTSF1, BRICD5, MIR214, ERC1, EIF3B, PDCL, RNF141, PCDHB19P, IFIT1, UTRN, HMGXB4, TESK1, MIR532, RDM1, SFRP5, ASB14, LGMN, ATP8B2, RNPEPL1, PRPH2, TRAPPC11,
DBT, SSTR3, SPDEF, ATAT1, CCHCR1, ERLEC1, MIR451A, PSMC2, H2AC13, DHCR7, PEX7, NPPC, MTRF1, OAS3, PAIP1, RNFT2, NUDT16, ICAM1, DPYSL5, LSM10, REL, PASK, SPATA2L, SOX17, HLA-F,
BPNT1, ACCS, SLC10A3, AGPAT2, POMK, TCP11, PPP1R35, ZNF878, GNAT3, MAPKAPK5, MNMIP1, ZNF416, TDP2, ALG8, FBXL16, LOC101929469, FN1, ATXN7L3B, TMEM121B, PIAS4, WDR91, CRYGA, RPL30, SCNN1G, PCSK9,
ST6GALNAC5, PIR, PTH2R, NAA50, PCGF5, BIRC3, UFC1, LIMD2, TUG1, DHX29, SERP1, MKS1, SDHAF3, BCAP29, LYSMD3, PON3, CCDC171, TAP2, NDUFA1, CEBPZ, MAN1A2, PARP9, ARL4D, UNKL, PDRG1,
STARD3NL, HMGCL, GUCY2EP, AUH, TMEM154, JMJD7, ANKS4B, NEK11, PLPBP, ARPC5L, SECISBP2, IFIH1, MDN1, NPHP1, TM9SF4, SCO1, NEPNP, PDLIM5, EPPIN, VIM, VTI1A, GLRX3, KRI1, CCT4, ASCL5,
PDE1C, GCH1, SPN, SLC12A3, CENPT, AFF3, IQCE, LMBRD2, LAIR1, EDRF1, LSM3, CAPZA1, OR51M1, NLRC4, MIR144, TOMM6, GAS2, P2RY10, FCER1G, EIF3H, MIR23A, RHEBL1, NAF1, FRMPD1, R3HCC1L,
SLAMF9, PKIG, EBPL, DGAT1, HOXC8, DENND6B, WNT2B, ADIPOR1, BBS2, FUS, HMGCR, MXI1, WDR25, DRC8, KHDC1L, MPP4, ZNF420, CFAP206, MEDAG, PLEKHS1, CASKIN1, VAV2, CTBP2, FGL2, TMCC1,
SAT2, MED23, KDM3B, ATAD2B, SNX16, POLD2, ZXDA, IRGM, ACOT8, TLE4, SPATA17, AP1B1, YPEL3, ICA1L, MPZL2, IMMT, ANKRD2, MPZ, PRTN3, MRFAP1, PKMYT1, ACTL6A, MMS22L, ATRIP, DRC7,
PUS7L, DAZAP2, ENSA, HMGB3, TCIRG1, RABGAP1, IRAK4, ZBTB18, BTBD16, ZFP3, DISP2, AAMDC, HADHB, CABP2, SMPD2, LOC100507656, MRPL48, NANOS1, TEX36, ZDHHC1, PLA1A, IL17RE, CASP3, URM1, CCDC89,
WDR82, STK36, SNORA78, ZNF395, BRINP3, TCEA3, HECTD2, OVGP1, SPECC1L, NUMA1, GIPC3, SHISA4, CCDC92, VGLL4, ELF4, ASTE1, MAPT, CLEC10A, PRND, KDM1A, SNORD89, ASPM, USH1C, SC5D, CRYZ,
UBQLN1, CCDC15, H2BC1, BRSK1, CASD1, KMO, NANP, TMBIM4, SCAND1, LAMB2, SLC18A2, NDUFB2, FAM89B, ITGA2B, SLC16A13, ATXN10, NT5C3B, MPG, ARRDC1, HCRTR1, GPR21, RP2, RETREG3, ATP5MC3, SUN3,
CEACAM1, MAPK15, OIT3, FMOD, SEPTIN11, FADS6, COP1, RPF2, GMEB2, TRIM36, TRMT11, NEK2, TCEA2, TONSL, SOWAHC, BUD13, COX16, G2E3, KAT5, PPT2, CD164L2, CSRP1, ANXA3, ACSL4, MKRN3,
SEMA3F, DNAJC30, DIPK1B, SPMIP6, NQO1, SNX25, BCL2L2, DOK7, TGIF2, VPS26A, GDPGP1, IQCF3, BBS5, TFAM, BPTF, HTR2B, EVI2A, ANAPC10, FBXO28, LIPH, CPLANE1, C8orf48, CD3D, RNASE12, GMFB
